Organism: Homo sapiens
Source: ChEA3 tissue library, pancreas
Content: genes co-expressed with the factor in samples of this tissue

Co-expressed genes (300):
CCL25 BOLA3P3 MUC2 CDX1 RBMY2TP C17orf78 XPNPEP2 RP11-77K12.7 KLK15 PHGR1 OR2G1P RP11-281B1.2 NOS2 POGLUT2P1 MALRD1 AC010086.1 MYO1A ASTL RP11-320J16.1 UBE2V2P1 C3orf85 NXPH4 PTPRO BTNL3 OXER1
RP11-188P8.3 SP5 KRT20 ZNF511-PRAP1 TMEM150B GPA33 RBMY2EP RNF43 RP11-379K17.9 WASF1P1 TTBK1 MOGAT2 YBX2 ANO9 RP11-43P8.2 RPS29P12 VARS2 RP11-507F16.1 HAAO AC255093.1 PRAP1 CES2 RP11-1267H10.4 CKMT2 FCAMR
ACY3 NOX1 CH17-39B16.5 RP11-744J10.2 PCSK4 RP11-666F17.2 LRP4 HSD11B2 TRABD2A IGHV3-6 MISP RP11-407N8.4 S100A11P1 RP1-203C2.2 VDR RP11-54I5.1 SLC7A9 PHB1P8 BTNL8 SULT1A2 PLA2G4F AC010086.5 EPHB3 EMX1 TRIM15
PRYP2 OR6V1 DPEP1 ADCK5 TKFC KCNQ1 NR1I2 IGHV3-22 DQX1 FBXL6 GUCY2C SULT2B1 PLCB3 CLUH GULOP PRORY BRME1 TIMM44 SF3A2 MPND ANPEP SETD6P1 RPL36P16 GPR15LG CDHR5
GGT6 TRIM54 DEGS2 LARP7P1 NCLN ESRRA ETV4 CCL15 RP3-344J20.1 AMN BUD31P2 PIF1 FRMD1 PRR5 RP11-467P22.5 ATP2C2 PRR22 ARHGAP11B DHRS11 SULT1A3 MOGAT3 LTK CDK11B CC2D1A PPP1R14D
SLC35E4 BOP1 DGAT1 NCAPH2 ATP6V0CP1 EVPL MYADML2 CYP4F12 ATP2A1 CLDN15 BDH1 EPN1 MLEC TRIM26 RP11-573C10.1 RP11-535E8.2 AC022819.1 MKI67 KLK12 GNA11 RP11-253I19.4 NDUFV1 VIL1 OPLAH RNF186
RP3-389A20.5 DGKZ URAD LRFN4 LRRC31 TRABD GMDS KIAA2013 TTTY25P YTHDF1P1 KLHDC4 DCAF15 RP11-972L6.2 STK11 ACTMAP POLRMT THOP1 MUTYH ALDH16A1 MIR1199 ACADS HNF1A EPHA10 PHF5AP1 PPARGC1B
VWA2 WNK4 RP11-424M22.1 RBBP8NL KB-1247B1.1 EXTL2P1 IGSF23 SLC67A1 HLA-T ZNF787 LLGL2 TTC38 SPRN FANCA MYH14 PLCXD1 RCCD1 MUC17 SLC12A2 OTC HECTD3 RP5-979D14.1 DDX39A DNPEP GBA2
TLDC2 TOMM40 RP11-22B23.1 CYP2T3P CHST5 MAP3K11 ALG1L1P MYOM3 DDX11 TMEM253 MIIP DGAT2L7P AARS2 RNF126 GRTP1 CLCN2 RTKN RABEP2 DNM2 RHOT1P2 CEACAM18 TONSL MYO15B FCGRT HMGN1P20
BAIAP2L2 HOXB6 LTBR PPAN SPPL2B RP11-326A19.5 FHIP1B NOP2 CTA-221G9.10 ITFG2 FP325331.1 TMEM229A C19orf25 SACK1E FBLIM1 RPS6KB2 CCHCR1 MAZ REXO1 AP5Z1 C5orf52 MLXIP GMPPA RP11-438E8.2 SPZ1
FCSK BRAT1 ADAMTSL5 PRMT7 NUDT19P4 MPST HSPA8P3 TPRN SIRT6 SSR1P1 CTU2 DDX51 RP11-568K15.2 RP11-974F13.5 CLN3 MYB PKP3 ARSDP1 CDK11A GATD1 RP11-63K6.1 TIPE1 P2RY11 CTC-479C5.11 ATP5MGP6
CLN6 LMTK1 SIRT7 FZR1 ANKRD11 EFHD2 PRPF6 TROAP CD200R1L C19orf47 AC016142.1 AC104981.1 AL133335.1 PBX4 BRF1 OR10A2 DHX34 SNORC RP11-557B9.1 VPS51 DPRXP4 BRD9 GTPBP3 CYP2S1 CNKSR1

Transcription factor: TLX1 (T cell leukemia homeobox 1)
